Organism: Homo sapiens
Source: Enrichr library Rummagene kinases
Set type: gene sets mined from supplementary tables of open-access papers
Resource: https://rummagene.com/

Genes (55):
- ADCY8 (adenylate cyclase 8)
- KIR3DL2 (killer cell immunoglobulin like receptor, three Ig domains and long cytoplasmic tail 2)
- ADCY6 (adenylate cyclase 6)
- CHAD (chondroadherin)
- GRIN2B (glutamate ionotropic receptor NMDA type subunit 2B)
- KIR3DP1 (killer cell immunoglobulin like receptor, three Ig domains pseudogene 1)
- CGB1 (chorionic gonadotropin subunit beta 1)
- CCNA1 (cyclin A1)
- NRP1 (neuropilin 1)
- PAX8 (paired box 8)
- LSM3 (LSM3 homolog, U6 small nuclear RNA and mRNA degradation associated)
- CXCL12 (C-X-C motif chemokine ligand 12)
- KIR3DL1 (killer cell immunoglobulin like receptor, three Ig domains and long cytoplasmic tail 1)
- OR4L1 (olfactory receptor family 4 subfamily L member 1)
- LAPTM4B (lysosomal protein transmembrane 4 beta)
- CGB8 (chorionic gonadotropin subunit beta 8)
- LHB (luteinizing hormone subunit beta)
- PIK3CD (phosphatidylinositol-4,5-bisphosphate 3-kinase catalytic subunit delta)
- KIR2DL4 (killer cell immunoglobulin like receptor, two Ig domains and long cytoplasmic tail 4)
- KIR2DS3 (killer cell immunoglobulin like receptor, two Ig domains and short cytoplasmic tail 3)
- POLR1H (RNA polymerase I subunit H)
- GRB2 (growth factor receptor bound protein 2)
- HLA-DMA (major histocompatibility complex, class II, DM alpha)
- RAC3 (Rac family small GTPase 3)
- WWP1 (WW domain containing E3 ubiquitin protein ligase 1)
- KIR2DL5B (killer cell immunoglobulin like receptor, two Ig domains and long cytoplasmic tail 5B)
- HRAS (HRas proto-oncogene, GTPase)
- CASP3 (caspase 3)
- KIR2DL2 (killer cell immunoglobulin like receptor, two Ig domains and long cytoplasmic tail 2)
- MAPKAPK2 (MAPK activated protein kinase 2)
- ITPR1 (inositol 1,4,5-trisphosphate receptor type 1)
- ACTB (actin beta)
- CGB7 (chorionic gonadotropin subunit beta 7)
- KIR2DS1 (killer cell immunoglobulin like receptor, two Ig domains and short cytoplasmic tail 1)
- EPOR (erythropoietin receptor)
- UQCR11 (ubiquinol-cytochrome c reductase, complex III subunit XI)
- KIR3DS1 (killer cell immunoglobulin like receptor, three Ig domains and short cytoplasmic tail 1)
- LEP (leptin)
- KIR2DS5 (killer cell immunoglobulin like receptor, two Ig domains and short cytoplasmic tail 5)
- NDUFA8 (NADH:ubiquinone oxidoreductase subunit A8)
- CGB3 (chorionic gonadotropin subunit beta 3)
- KIR2DS2 (killer cell immunoglobulin like receptor, two Ig domains and short cytoplasmic tail 2)
- FZD5 (frizzled class receptor 5)
- KIR2DP1 (killer cell immunoglobulin like receptor, two Ig domains pseudogene 1)
- KIR2DS4 (killer cell immunoglobulin like receptor, two Ig domains and short cytoplasmic tail 4 (gene/pseudogene))
- KIR3DL3 (killer cell immunoglobulin like receptor, three Ig domains and long cytoplasmic tail 3)
- KIR2DL5A (killer cell immunoglobulin like receptor, two Ig domains and long cytoplasmic tail 5A)
- KIR2DL3 (killer cell immunoglobulin like receptor, two Ig domains and long cytoplasmic tail 3)
- GABRR1 (gamma-aminobutyric acid type A receptor subunit rho1)
- KIR2DL1 (killer cell immunoglobulin like receptor, two Ig domains and long cytoplasmic tail 1)
- ANAPC13 (anaphase promoting complex subunit 13)
- ELOB (elongin B)
- CGB2 (chorionic gonadotropin subunit beta 2)
- ARPC1A (actin related protein 2/3 complex subunit 1A)
- CGB5 (chorionic gonadotropin subunit beta 5)

Gene list: PMC10119310-41598 2023 33059 MOESM4 ESM.xlsx-KEGG-geneset-PIK3CG PIK3CG
Study: PMC10119310
